# primary ciliary dyskinesia

Organism: Rattus norvegicus
Source: Rat Genome Database disease ontology annotations
Evidence codes: ISO sequence orthology; ISS sequence or structural similarity

A ciliopathy that is characterized by impaired function of the cilia lining the respiratory tract (lower and upper, sinuses, Eustachian tube, middle ear) and fallopian tube.

Genes annotated directly (43):
- Dnah8 (dynein, axonemal, heavy chain 8): ISO from ClinVar PMID:16199547
- Dnaaf3 (dynein, axonemal, assembly factor 3): ISO from ClinVar PMID:25741868
- Ccdc39 (coiled-coil domain 39 molecular ruler complex subunit): ISO from ClinVar PMID:16199547
- Dnah11 (dynein, axonemal, heavy chain 11): ISO from ClinVar PMID:12142464
- Odad4 (outer dynein arm docking complex subunit 4): ISO from ClinVar PMID:25741868
- Dnah9 (dynein, axonemal, heavy chain 9): ISO from ClinVar PMID:25741868
- Rsph3 (radial spoke head 3): ISO from ClinVar PMID:25741868
- Rsph1 (radial spoke head component 1): ISO from ClinVar PMID:16199547
- Dnah1 (dynein, axonemal, heavy chain 1): ISO from ClinVar PMID:25741868
- Nek10 (NIMA-related kinase 10): ISO from ClinVar PMID:25741868
- Dnah7 (dynein, axonemal, heavy chain 7): ISO from ClinVar PMID:25741868
- Dnah5 (dynein, axonemal, heavy chain 5): ISO from ClinVar PMID:11062149; ISS from MouseDO
- Spef2 (sperm flagellar and cilia associated 2): ISO from ClinVar PMID:25741868; ISS from MouseDO
- Dnajb13 (DnaJ heat shock protein family (Hsp40) member B13): ISO from ClinVar PMID:25741868
- Dnaaf6 (dynein axonemal assembly factor 6): ISO from ClinVar PMID:30067075
- Rsph4a (radial spoke head component 4A): ISO from ClinVar PMID:16199547
- Cybb (cytochrome b-245 beta chain): ISO from ClinVar PMID:28492532
- Ofd1 (Ofd1 centriole and centriolar satellite protein): ISO from ClinVar PMID:11179005
- Ccno (cyclin O): ISO from ClinVar PMID:16199547
- Dnaaf2 (dynein, axonemal, assembly factor 2): ISO from ClinVar PMID:17576681
- Dnaaf5 (dynein, axonemal, assembly factor 5): ISO from ClinVar PMID:16199547
- Dnaaf11 (dynein axonemal assembly factor 11): ISO from ClinVar PMID:23122589
- Drc2 (dynein regulatory complex subunit 2): ISO from ClinVar PMID:25741868
- Rsph9 (radial spoke head component 9): ISO from ClinVar PMID:16199547
- Drc4 (dynein regulatory complex subunit 4): ISO from ClinVar PMID:25741868
- Odad1 (outer dynein arm docking complex subunit 1): ISO from ClinVar PMID:16199547
- Daw1 (dynein assembly factor with WD repeats 1): ISO from ClinVar PMID:25741868; ISS from MouseDO
- Hydin (Hydin, axonemal central pair apparatus protein): ISO from ClinVar PMID:25741868
- Mcidas (multiciliate differentiation and DNA synthesis associated cell cycle protein): ISO from ClinVar PMID:16199547
- Ccdc40 (coiled-coil domain 40 molecular ruler complex subunit): ISO from ClinVar PMID:16199547
- Dnai1 (dynein, axonemal, intermediate chain 1): ISO from ClinVar PMID:11231901
- Zmynd10 (zinc finger, MYND-type containing 10): ISO from ClinVar PMID:16199547
- Nme8 (NME/NM23 family member 8): ISO from ClinVar PMID:16199547
- Dnaaf1 (dynein, axonemal, assembly factor 1): ISO from ClinVar PMID:16199547
- Dnai2 (dynein, axonemal, intermediate chain 2): ISO from ClinVar PMID:16199547; ISS from MouseDO
- Dnal1 (dynein, axonemal, light chain 1): ISO from ClinVar PMID:21496787
- Rag1 (recombination activating 1): ISO from ClinVar PMID:11133745
- Odad2 (outer dynein arm docking complex subunit 2): ISO from ClinVar PMID:16199547
- Spag1 (sperm associated antigen 1): ISO from ClinVar PMID:24033266
- Drc1 (dynein regulatory complex subunit 1): ISO from ClinVar PMID:16199547
- Dnaaf19 (dynein axonemal assembly factor 19): ISO from ClinVar PMID:16199547
- Odad3 (outer dynein arm docking complex subunit 3): ISO from ClinVar PMID:25741868
- Rpgr (retinitis pigmentosa GTPase regulator): ISO from ClinVar PMID:10480356

Genes annotated directly: ISS from MouseDO (8):
- Ap1b1 (adaptor related protein complex 1 subunit beta 1)
- Cby1 (chibby 1, beta catenin antagonist)
- Ciroz (ciliated left-right organizer protein containing ZP-N domains)
- Dpcd (deleted in primary ciliary dyskinesia)
- Pcsk5 (proprotein convertase subtilisin/kexin type 5)
- Slit2 (slit guidance ligand 2)
- Ttll1 (TTL family tubulin polyglutamylase complex subunit L1)
- Tubb4b (tubulin, beta 4B class IVb)

Further genes annotated to more specific terms (30):
Afg2a, Brwd1, Cenpf, Cfap221, Cfap298, Cfap300, Cfap54, Cfap74, Cftr, Clxn, Crebbp, Dnaaf4, Dnah6, Dvl1, E2f6, Foxj1, Gas2l2, Gipc3, Kcnn4, Lrrc56, Mbl2, Mpeg1, Nfkb1, Nme5, Pgk1,
Samd9l, Stk36, Tnni3, Tp73, Ttc12

Identifier: DOID:9562
Synonyms: immotile ciliary syndrome
Parent terms: is a Ciliary Motility Disorders
Child terms with annotated genes: Kartagener syndrome (23); primary ciliary dyskinesia 55 (2); primary ciliary dyskinesia 46 (1); primary ciliary dyskinesia 47 and lissencephaly (1); primary ciliary dyskinesia 48 (1); primary ciliary dyskinesia 49 (1); primary ciliary dyskinesia 50 (2); primary ciliary dyskinesia 51 (1); primary ciliary dyskinesia 52 (1); primary ciliary dyskinesia 53 (1); primary ciliary dyskinesia 54 (1); primary ciliary dyskinesia 37 (3); primary ciliary dyskinesia 1 (2); Stromme syndrome (1); primary ciliary dyskinesia 21 (1); primary ciliary dyskinesia 22 (2); primary ciliary dyskinesia 14 (1); primary ciliary dyskinesia 3 (9); primary ciliary dyskinesia 29 (1); primary ciliary dyskinesia 12 (2); primary ciliary dyskinesia 11 (1); primary ciliary dyskinesia 32 (1); primary ciliary dyskinesia 18 (1); primary ciliary dyskinesia 7 (2); primary ciliary dyskinesia 6 (1); primary ciliary dyskinesia 28 (1); primary ciliary dyskinesia 19 (1); primary ciliary dyskinesia 23 (1); primary ciliary dyskinesia 34 (1); primary ciliary dyskinesia 27 (1); primary ciliary dyskinesia 10 (1); primary ciliary dyskinesia 16 (1); primary ciliary dyskinesia 25 (1); primary ciliary dyskinesia 5 (1); primary ciliary dyskinesia 13 (1); primary ciliary dyskinesia 33 (1); primary ciliary dyskinesia 35 (1); primary ciliary dyskinesia 17 (1); primary ciliary dyskinesia 9 (11); primary ciliary dyskinesia 15 (1); primary ciliary dyskinesia 30 (1); primary ciliary dyskinesia 20 (1); primary ciliary dyskinesia 2 (3); primary ciliary dyskinesia 26 (1); primary ciliary dyskinesia 24 (1); primary ciliary dyskinesia 36 (1); primary ciliary dyskinesia 44 (1); primary ciliary dyskinesia 38 (1); primary ciliary dyskinesia 40 (3); primary ciliary dyskinesia 39 (1); primary ciliary dyskinesia 42 (1); primary ciliary dyskinesia 43 (1); primary ciliary dyskinesia 45 (2); primary ciliary dyskinesia 41 (1)
